# nucleotide-excision repair (GO:0006289)

Organism: Homo sapiens
Source: miEAA, GO Annotations indirect mature

microRNAs (730):
hsa-let-7a-2-3p hsa-let-7a-5p hsa-let-7b-5p hsa-let-7c-3p hsa-let-7c-5p hsa-let-7d-5p hsa-let-7e-5p hsa-let-7f-5p hsa-let-7g-3p hsa-let-7g-5p hsa-let-7i-5p hsa-miR-103a-3p hsa-miR-106a-5p hsa-miR-106b-5p hsa-miR-107 hsa-miR-10b-5p hsa-miR-1178-5p hsa-miR-1182 hsa-miR-1184 hsa-miR-1200 hsa-miR-1207-3p hsa-miR-1207-5p hsa-miR-122-3p hsa-miR-122-5p hsa-miR-1225-3p
hsa-miR-1226-3p hsa-miR-1227-3p hsa-miR-1228-3p hsa-miR-1231 hsa-miR-1233-5p hsa-miR-1234-3p hsa-miR-1237-5p hsa-miR-1238-3p hsa-miR-124-3p hsa-miR-1245a hsa-miR-1247-3p hsa-miR-1249-5p hsa-miR-1250-3p hsa-miR-125a-3p hsa-miR-125a-5p hsa-miR-125b-1-3p hsa-miR-125b-5p hsa-miR-1260b hsa-miR-1264 hsa-miR-1266-3p hsa-miR-1267 hsa-miR-127-5p hsa-miR-1271-3p hsa-miR-1275 hsa-miR-1276
hsa-miR-1277-5p hsa-miR-128-3p hsa-miR-1285-3p hsa-miR-1285-5p hsa-miR-1288-5p hsa-miR-1289 hsa-miR-129-5p hsa-miR-1291 hsa-miR-1294 hsa-miR-1296-3p hsa-miR-1298-5p hsa-miR-1301-3p hsa-miR-1304-3p hsa-miR-1306-5p hsa-miR-130b-3p hsa-miR-130b-5p hsa-miR-133a-5p hsa-miR-134-3p hsa-miR-1343-3p hsa-miR-137-3p hsa-miR-138-5p hsa-miR-139-3p hsa-miR-140-3p hsa-miR-141-5p hsa-miR-142-3p
hsa-miR-143-3p hsa-miR-143-5p hsa-miR-145-3p hsa-miR-145-5p hsa-miR-1468-3p hsa-miR-146a-5p hsa-miR-149-3p hsa-miR-149-5p hsa-miR-150-3p hsa-miR-150-5p hsa-miR-151a-5p hsa-miR-152-5p hsa-miR-153-5p hsa-miR-155-3p hsa-miR-155-5p hsa-miR-15a-5p hsa-miR-15b-5p hsa-miR-16-5p hsa-miR-17-5p hsa-miR-182-5p hsa-miR-1827 hsa-miR-185-5p hsa-miR-186-3p hsa-miR-186-5p hsa-miR-187-5p
hsa-miR-188-3p hsa-miR-18a-3p hsa-miR-18a-5p hsa-miR-1909-3p hsa-miR-190a-3p hsa-miR-1910-3p hsa-miR-1913 hsa-miR-1914-5p hsa-miR-192-5p hsa-miR-193b-3p hsa-miR-193b-5p hsa-miR-194-3p hsa-miR-195-5p hsa-miR-196a-3p hsa-miR-197-3p hsa-miR-1972 hsa-miR-1976 hsa-miR-19a-3p hsa-miR-19a-5p hsa-miR-19b-1-5p hsa-miR-19b-2-5p hsa-miR-19b-3p hsa-miR-200a-3p hsa-miR-202-3p hsa-miR-203b-3p
hsa-miR-204-3p hsa-miR-205-3p hsa-miR-2052 hsa-miR-20a-5p hsa-miR-20b-5p hsa-miR-210-3p hsa-miR-211-3p hsa-miR-2110 hsa-miR-2115-3p hsa-miR-214-3p hsa-miR-214-5p hsa-miR-215-5p hsa-miR-221-3p hsa-miR-221-5p hsa-miR-222-3p hsa-miR-222-5p hsa-miR-223-3p hsa-miR-223-5p hsa-miR-2276-5p hsa-miR-24-3p hsa-miR-25-3p hsa-miR-25-5p hsa-miR-26a-1-3p hsa-miR-26a-5p hsa-miR-26b-5p
hsa-miR-27a-3p hsa-miR-27a-5p hsa-miR-28-3p hsa-miR-28-5p hsa-miR-296-3p hsa-miR-299-5p hsa-miR-29a-5p hsa-miR-29b-1-5p hsa-miR-29b-2-5p hsa-miR-29c-3p hsa-miR-300 hsa-miR-302a-3p hsa-miR-302b-3p hsa-miR-302c-3p hsa-miR-302c-5p hsa-miR-302d-3p hsa-miR-302e hsa-miR-3065-3p hsa-miR-3065-5p hsa-miR-3074-3p hsa-miR-3074-5p hsa-miR-30a-5p hsa-miR-30b-5p hsa-miR-30c-1-3p hsa-miR-30c-2-3p
hsa-miR-30c-5p hsa-miR-30d-5p hsa-miR-30e-5p hsa-miR-31-5p hsa-miR-3120-5p hsa-miR-3122 hsa-miR-3124-3p hsa-miR-3135a hsa-miR-3135b hsa-miR-3144-3p hsa-miR-3154 hsa-miR-3156-3p hsa-miR-3157-5p hsa-miR-3159 hsa-miR-3163 hsa-miR-3165 hsa-miR-3170 hsa-miR-3174 hsa-miR-3179 hsa-miR-3184-5p hsa-miR-3187-3p hsa-miR-3190-3p hsa-miR-3190-5p hsa-miR-3192-3p hsa-miR-3192-5p
hsa-miR-3198 hsa-miR-3199 hsa-miR-32-5p hsa-miR-3200-3p hsa-miR-320a-3p hsa-miR-324-3p hsa-miR-324-5p hsa-miR-328-3p hsa-miR-329-3p hsa-miR-330-3p hsa-miR-331-3p hsa-miR-335-5p hsa-miR-339-5p hsa-miR-33a-3p hsa-miR-33a-5p hsa-miR-340-5p hsa-miR-342-3p hsa-miR-34a-5p hsa-miR-34b-3p hsa-miR-34c-5p hsa-miR-3529-3p hsa-miR-3529-5p hsa-miR-3606-5p hsa-miR-361-5p hsa-miR-3611
hsa-miR-3613-3p hsa-miR-3614-5p hsa-miR-3616-5p hsa-miR-362-3p hsa-miR-3622a-3p hsa-miR-3622b-3p hsa-miR-363-3p hsa-miR-3649 hsa-miR-3650 hsa-miR-3652 hsa-miR-365a-5p hsa-miR-365b-5p hsa-miR-3663-5p hsa-miR-367-3p hsa-miR-367-5p hsa-miR-3672 hsa-miR-3689d hsa-miR-3714 hsa-miR-371a-5p hsa-miR-371b-5p hsa-miR-372-3p hsa-miR-372-5p hsa-miR-373-3p hsa-miR-373-5p hsa-miR-375-3p
hsa-miR-377-3p hsa-miR-377-5p hsa-miR-378a-5p hsa-miR-379-5p hsa-miR-382-5p hsa-miR-383-3p hsa-miR-3913-5p hsa-miR-3918 hsa-miR-3920 hsa-miR-3926 hsa-miR-3927-3p hsa-miR-3929 hsa-miR-3934-3p hsa-miR-3934-5p hsa-miR-3936 hsa-miR-3941 hsa-miR-3977 hsa-miR-3978 hsa-miR-409-3p hsa-miR-411-5p hsa-miR-412-5p hsa-miR-423-5p hsa-miR-424-5p hsa-miR-4252 hsa-miR-4254
hsa-miR-4257 hsa-miR-4260 hsa-miR-4263 hsa-miR-4265 hsa-miR-4268 hsa-miR-4270 hsa-miR-4271 hsa-miR-4275 hsa-miR-4276 hsa-miR-4279 hsa-miR-4284 hsa-miR-4286 hsa-miR-4287 hsa-miR-4294 hsa-miR-4296 hsa-miR-4301 hsa-miR-4306 hsa-miR-4307 hsa-miR-4309 hsa-miR-4314 hsa-miR-4322 hsa-miR-4324 hsa-miR-4328 hsa-miR-4330 hsa-miR-4421
hsa-miR-4422 hsa-miR-4423-5p hsa-miR-4427 hsa-miR-4430 hsa-miR-4432 hsa-miR-4433a-3p hsa-miR-4434 hsa-miR-4435 hsa-miR-4436b-5p hsa-miR-4438 hsa-miR-4441 hsa-miR-4442 hsa-miR-4445-5p hsa-miR-4446-3p hsa-miR-4448 hsa-miR-4451 hsa-miR-4453 hsa-miR-4458 hsa-miR-4469 hsa-miR-4476 hsa-miR-4478 hsa-miR-4488 hsa-miR-4492 hsa-miR-4495 hsa-miR-4498
hsa-miR-4499 hsa-miR-449a hsa-miR-449b-5p hsa-miR-4500 hsa-miR-450a-1-3p hsa-miR-450a-2-3p hsa-miR-4510 hsa-miR-4514 hsa-miR-4516 hsa-miR-451b hsa-miR-4524a-3p hsa-miR-4524b-3p hsa-miR-4528 hsa-miR-4531 hsa-miR-4534 hsa-miR-4537 hsa-miR-4538 hsa-miR-454-3p hsa-miR-4540 hsa-miR-455-3p hsa-miR-455-5p hsa-miR-4644 hsa-miR-4645-5p hsa-miR-4646-5p hsa-miR-4649-3p
hsa-miR-4650-3p hsa-miR-4650-5p hsa-miR-4651 hsa-miR-4665-5p hsa-miR-4666a-5p hsa-miR-4673 hsa-miR-4682 hsa-miR-4685-3p hsa-miR-4688 hsa-miR-4691-3p hsa-miR-4691-5p hsa-miR-4692 hsa-miR-4695-3p hsa-miR-4696 hsa-miR-4697-3p hsa-miR-4697-5p hsa-miR-4701-5p hsa-miR-4704-3p hsa-miR-4707-3p hsa-miR-4708-5p hsa-miR-4710 hsa-miR-4716-5p hsa-miR-4722-3p hsa-miR-4722-5p hsa-miR-4725-3p
hsa-miR-4728-5p hsa-miR-4731-5p hsa-miR-4732-3p hsa-miR-4736 hsa-miR-4747-5p hsa-miR-4750-3p hsa-miR-4753-3p hsa-miR-4755-3p hsa-miR-4757-5p hsa-miR-4760-3p hsa-miR-4761-5p hsa-miR-4762-3p hsa-miR-4762-5p hsa-miR-4763-3p hsa-miR-4768-3p hsa-miR-4770 hsa-miR-4781-3p hsa-miR-4786-5p hsa-miR-4789-3p hsa-miR-4789-5p hsa-miR-4795-5p hsa-miR-4799-5p hsa-miR-483-5p hsa-miR-484 hsa-miR-485-5p
hsa-miR-486-3p hsa-miR-490-3p hsa-miR-491-5p hsa-miR-492 hsa-miR-493-3p hsa-miR-493-5p hsa-miR-494-3p hsa-miR-497-5p hsa-miR-5001-5p hsa-miR-5002-3p hsa-miR-5002-5p hsa-miR-5003-5p hsa-miR-5007-5p hsa-miR-5008-3p hsa-miR-5008-5p hsa-miR-5011-5p hsa-miR-504-3p hsa-miR-504-5p hsa-miR-505-5p hsa-miR-508-5p hsa-miR-5089-5p hsa-miR-5091 hsa-miR-5092 hsa-miR-510-3p hsa-miR-510-5p
hsa-miR-512-3p hsa-miR-512-5p hsa-miR-513a-5p hsa-miR-513b-3p hsa-miR-513c-5p hsa-miR-514b-5p hsa-miR-516a-3p hsa-miR-516b-3p hsa-miR-5186 hsa-miR-518c-3p hsa-miR-5192 hsa-miR-5193 hsa-miR-5196-3p hsa-miR-5196-5p hsa-miR-5197-3p hsa-miR-5197-5p hsa-miR-519d-3p hsa-miR-520a-3p hsa-miR-520b-3p hsa-miR-520c-3p hsa-miR-520d-3p hsa-miR-520d-5p hsa-miR-520e-3p hsa-miR-520g-3p hsa-miR-520h
hsa-miR-524-5p hsa-miR-526b-3p hsa-miR-526b-5p hsa-miR-532-3p hsa-miR-544b hsa-miR-545-5p hsa-miR-548a-3p hsa-miR-548a-5p hsa-miR-548ab hsa-miR-548ac hsa-miR-548ad-5p hsa-miR-548ae-3p hsa-miR-548ae-5p hsa-miR-548ah-3p hsa-miR-548aj-3p hsa-miR-548aj-5p hsa-miR-548ak hsa-miR-548am-3p hsa-miR-548am-5p hsa-miR-548ap-5p hsa-miR-548aq-3p hsa-miR-548aq-5p hsa-miR-548ar-3p hsa-miR-548ar-5p hsa-miR-548as-5p
hsa-miR-548au-5p hsa-miR-548av-5p hsa-miR-548aw hsa-miR-548ay-5p hsa-miR-548az-3p hsa-miR-548az-5p hsa-miR-548b-5p hsa-miR-548bb-3p hsa-miR-548bb-5p hsa-miR-548c-5p hsa-miR-548d-3p hsa-miR-548d-5p hsa-miR-548e-3p hsa-miR-548f-3p hsa-miR-548f-5p hsa-miR-548g-5p hsa-miR-548h-3p hsa-miR-548h-5p hsa-miR-548i hsa-miR-548j-3p hsa-miR-548j-5p hsa-miR-548k hsa-miR-548l hsa-miR-548n hsa-miR-548o-5p
hsa-miR-548s hsa-miR-548t-5p hsa-miR-548v hsa-miR-548w hsa-miR-548x-3p hsa-miR-548x-5p hsa-miR-548y hsa-miR-548z hsa-miR-550a-3-5p hsa-miR-550a-5p hsa-miR-550b-2-5p hsa-miR-551b-5p hsa-miR-5572 hsa-miR-5580-3p hsa-miR-5582-3p hsa-miR-5587-3p hsa-miR-5589-3p hsa-miR-5589-5p hsa-miR-559 hsa-miR-562 hsa-miR-5680 hsa-miR-5693 hsa-miR-5694 hsa-miR-5696 hsa-miR-5697
hsa-miR-5698 hsa-miR-5699-3p hsa-miR-5702 hsa-miR-5703 hsa-miR-573 hsa-miR-574-5p hsa-miR-578 hsa-miR-579-3p hsa-miR-580-3p hsa-miR-587 hsa-miR-588 hsa-miR-595 hsa-miR-596 hsa-miR-603 hsa-miR-605-5p hsa-miR-6070 hsa-miR-6072 hsa-miR-6073 hsa-miR-6077 hsa-miR-6079 hsa-miR-608 hsa-miR-6086 hsa-miR-6088 hsa-miR-6089 hsa-miR-612
hsa-miR-6127 hsa-miR-6129 hsa-miR-6130 hsa-miR-6131 hsa-miR-6133 hsa-miR-6134 hsa-miR-615-3p hsa-miR-616-5p hsa-miR-619-3p hsa-miR-619-5p hsa-miR-622 hsa-miR-638 hsa-miR-642a-3p hsa-miR-642a-5p hsa-miR-642b-3p hsa-miR-6499-3p hsa-miR-6500-3p hsa-miR-6501-3p hsa-miR-6501-5p hsa-miR-6504-3p hsa-miR-6506-5p hsa-miR-6509-3p hsa-miR-6511a-5p hsa-miR-6512-3p hsa-miR-6513-5p
hsa-miR-6514-5p hsa-miR-6516-5p hsa-miR-658 hsa-miR-659-3p hsa-miR-660-3p hsa-miR-663a hsa-miR-664a-3p hsa-miR-664b-3p hsa-miR-665 hsa-miR-670-3p hsa-miR-6720-5p hsa-miR-6722-3p hsa-miR-6727-3p hsa-miR-6731-5p hsa-miR-6733-3p hsa-miR-6734-3p hsa-miR-6737-3p hsa-miR-6740-3p hsa-miR-6743-5p hsa-miR-6744-3p hsa-miR-6747-3p hsa-miR-6748-3p hsa-miR-6748-5p hsa-miR-6749-3p hsa-miR-675-5p
hsa-miR-6751-5p hsa-miR-6752-5p hsa-miR-6754-5p hsa-miR-6756-5p hsa-miR-6759-3p hsa-miR-6760-5p hsa-miR-6765-3p hsa-miR-6766-5p hsa-miR-6768-5p hsa-miR-6769a-5p hsa-miR-6769b-5p hsa-miR-6772-3p hsa-miR-6775-3p hsa-miR-6778-3p hsa-miR-6778-5p hsa-miR-6780b-5p hsa-miR-6782-5p hsa-miR-6783-3p hsa-miR-6783-5p hsa-miR-6785-5p hsa-miR-6788-5p hsa-miR-6791-3p hsa-miR-6792-3p hsa-miR-6793-3p hsa-miR-6797-5p
hsa-miR-6799-5p hsa-miR-6801-3p hsa-miR-6803-5p hsa-miR-6807-5p hsa-miR-6808-5p hsa-miR-6810-3p hsa-miR-6812-3p hsa-miR-6814-5p hsa-miR-6821-5p hsa-miR-6823-5p hsa-miR-6824-5p hsa-miR-6825-5p hsa-miR-6829-3p hsa-miR-6831-5p hsa-miR-6832-5p hsa-miR-6835-3p hsa-miR-6835-5p hsa-miR-6838-3p hsa-miR-6838-5p hsa-miR-6842-5p hsa-miR-6843-3p hsa-miR-6845-3p hsa-miR-6846-3p hsa-miR-6846-5p hsa-miR-6847-5p
hsa-miR-6848-3p hsa-miR-6848-5p hsa-miR-6849-3p hsa-miR-6851-3p hsa-miR-6851-5p hsa-miR-6855-5p hsa-miR-6859-3p hsa-miR-6863 hsa-miR-6864-3p hsa-miR-6867-3p hsa-miR-6867-5p hsa-miR-6869-5p hsa-miR-6876-5p hsa-miR-6878-3p hsa-miR-6880-5p hsa-miR-6882-3p hsa-miR-6882-5p hsa-miR-6883-5p hsa-miR-6884-5p hsa-miR-6885-3p hsa-miR-6889-3p hsa-miR-6890-5p hsa-miR-6891-3p hsa-miR-6892-3p hsa-miR-6893-5p
hsa-miR-7-5p hsa-miR-7106-5p hsa-miR-7107-5p hsa-miR-7109-3p hsa-miR-7109-5p hsa-miR-7110-3p hsa-miR-7110-5p hsa-miR-7113-3p hsa-miR-7150 hsa-miR-7151-3p hsa-miR-7152-5p hsa-miR-7157-3p hsa-miR-7158-3p hsa-miR-7160-5p hsa-miR-7162-3p hsa-miR-7162-5p hsa-miR-744-3p hsa-miR-744-5p hsa-miR-762 hsa-miR-764 hsa-miR-766-3p hsa-miR-769-5p hsa-miR-770-5p hsa-miR-7843-3p hsa-miR-7844-5p
hsa-miR-7847-3p hsa-miR-7854-3p hsa-miR-7855-5p hsa-miR-7977 hsa-miR-7978 hsa-miR-8052 hsa-miR-8054 hsa-miR-8055 hsa-miR-8071 hsa-miR-8073 hsa-miR-8082 hsa-miR-8085 hsa-miR-8485 hsa-miR-873-3p hsa-miR-873-5p hsa-miR-885-3p hsa-miR-887-5p hsa-miR-892a hsa-miR-921 hsa-miR-92a-1-5p hsa-miR-92a-2-5p hsa-miR-92a-3p hsa-miR-92b-3p hsa-miR-93-5p hsa-miR-937-5p
hsa-miR-940 hsa-miR-941 hsa-miR-96-3p hsa-miR-98-5p hsa-miR-99a-5p
